Organism: Homo sapiens
Source: miEAA, NPInter mature

microRNAs (1):
hsa-miR-27b-3p

microRNA set: CCDC15
